mitochondrial outer membrane
Homo sapiens, Harmonizome dataset GO Cellular Component Annotations 2025

The outer, i.e. cytoplasm-facing, lipid bilayer of the mitochondrial envelope. (Gene Ontology, GO_0005741)

Link: http://amigo.geneontology.org/amigo/term/GO:0005741
Set type: cellular component
Association: gene-cellular component associations from curated gene annotations
Measurement: association by literature curation

Genes (172):
PDE2A, UBC, BNIP3, SPART, PINK1, FBXL4, BAX, UFL1, VDAC1, DAO, SLC8A3, AIFM2, FATE1, HMOX1, MFN1, ATAD1, BCL2L1, C11orf65, SLC44A2, VPS13C, MSTO1, PIGBOS1, FUNDC1, SLC29A3, QTRT1,
PMAIP1, RHOT1, ZNFX1, PLD6, BNIP3L, AGPAT5, RAB32, BID, TOMM20, TRABD, MYO19, EXD2, TSPO, MARCHF5, MAOB, DMPK, BAK1, CISD2, TOMM34, SPATA18, RMDN3, NRAS, AGK, MFN2, STARD7,
DNM1L, CASP8, SFXN2, TIGAR, BCL2L11, LRRK2, TOMM7, PPTC7, ARMC12, MTCH2, ACSL1, PGRMC1, FOXO3, NLRX1, VDAC2, MIEF2, MOAP1, CYP27B1, TRAF3IP3, GK2, FIS1, STMP1, CYB5R3, CPT1B, MIMS2,
RHOD, UBA52, BNIP1, MTARC1, MCL1, GDNF, TOMM22, UBB, SLC25A47, MTX2, MYOC, BCL2A1, TOMM70, MAOA, QTRT2, ULK1, KMO, DCAKD, NIPSNAP2, MGARP, MUL1, MED12, GDAP1, MFF, PHB2,
MIURF, RAB11FIP5, SAMM50, BCL2L10, PRNP, FUNDC2, BCL2, STING1, MGST3, HINT2, TOMM5, VPS13A, CPT1A, IFI27, RPS27A, PGAM5, SPIRE1, COX14, SLC25A46, RAC2, TSPO2, SLC44A1, ACSL4, RTN4IP1, PTRH2,
TUFM, AGPAT4, MTARC2, BBC3, DELE1, GRK2, SYNJ2BP, BAD, RSAD2, BOK, BCL2L2, HADHB, USP30, PPP2R2B, RHOT2, VAT1, BECN1, CYB5A, ACACB, HOOK2, COASY, SEPTIN4, RNASE3, SMIM26, MAVS,
TOMM6, ABCB6, NEU4, NME3, DNAJC11, ANGEL1, MTX1, HAX1, GPAM, BPHL, CISD1, MAPKAP1, LPIN1, GPAT2, BMF, CYB5B, TOMM40, VDAC3, AMBRA1, MTERF3, SPATA19, ACSL3
